Curated Gene Ontology annotations of one organism
Evidence codes: IDA direct assay; IPI physical interaction

DNA-templated transcription termination (biological process, GO:0006353)
- nun (Transcription termination factor nun): involved in, IDA PMID:7714899

negative regulation of DNA-templated transcription, elongation (biological process, GO:0032785)
- nun: involved in, IDA PMID:24853501

protein binding (molecular function, GO:0005515)
- xis (Excisionase): enables, IPI with UniProtKB:P16407 PMID:1396573

Organism: Shamshuipovirus HK022
